GO term: proteoglycan catabolic process
Species: Rattus norvegicus
Database: Gene Ontology annotations
Description: The chemical reactions and pathways resulting in the breakdown of proteoglycans, any glycoprotein in which the carbohydrate units are glycosaminoglycans.
Identifier: GO:0030167
Synonyms: proteoglycan breakdown; proteoglycan catabolism; proteoglycan degradation
Parent terms: is a proteoglycan metabolic process; is a glycoprotein catabolic process
Child terms with annotated genes: heparan sulfate proteoglycan catabolic process (11); chondroitin sulfate proteoglycan catabolic process (6); dermatan sulfate proteoglycan catabolic process (5); heparin proteoglycan catabolic process (1); keratan sulfate proteoglycan catabolic process (2)
Aspect: biological process
Evidence codes: IEA electronic annotation; IMP mutant phenotype; ISO sequence orthology

Genes annotated directly (4):
- Adamts12 (ADAM metallopeptidase with thrombospondin type 1 motif, 12): involved in, IEA; ISO
- Adamts20 (ADAM metallopeptidase with thrombospondin type 1 motif, 20): involved in, IEA; ISO
- Adamts4 (ADAM metallopeptidase with thrombospondin type 1 motif, 4): involved in, ISO
- Btk (Bruton tyrosine kinase): involved in, IMP PMID:32083858

Further genes annotated to more specific terms (18):
- Naglu (N-acetyl-alpha-glucosaminidase)
- Gns (glucosamine (N-acetyl)-6-sulfatase)
- Hyal4 (hyaluronidase 4)
- Arsb (arylsulfatase B)
- Gusb (glucuronidase, beta)
- Sulf1 (sulfatase 1)
- Hyal1 (hyaluronidase 1)
- Hexb (hexosaminidase subunit beta)
- Idua (alpha-L-iduronidase)
- Glb1 (galactosidase, beta 1)
- Sgsh (N-sulfoglucosamine sulfohydrolase)
- Galns (galactosamine (N-acetyl)-6-sulfatase)
- Hexa (hexosaminidase subunit alpha)
- Ids (iduronate 2-sulfatase)
- Hpse (heparanase)
- Hgsnat (heparan-alpha-glucosaminide N-acetyltransferase)
- Gpc1 (glypican 1)
- Sulf2 (sulfatase 2)
